# 4-nitrophenol 2-monooxygenase activity

Organism: Mus musculus
Source: Gene Ontology annotations
Aspect: molecular function
Evidence codes: IEA electronic annotation; ISO sequence orthology

Catalysis of the reaction: 4-nitrophenol + H+ + NADH + O2 = 4-nitrocatechol + H2O + NAD+.

Genes annotated directly (1):
- Cyp2e1 (cytochrome P450, family 2, subfamily e, polypeptide 1): enables, IEA; ISO

Identifier: GO:0018601
Parent terms: is a oxidoreductase activity, acting on paired donors, with incorporation or reduction of molecular oxygen, NAD(P)H as one donor, and incorporation of one atom of oxygen
